Organism: Drosophila melanogaster
Source: FlyEnrichr library GO Biological Process 2018
Set type: genes annotated to a Gene Ontology biological process

Genes (24):
- Vrp1 (Verprolin 1)
- dia (diaphanous)
- Lam (Lamin)
- IRSp53 (Insulin receptor substrate 53 kDa)
- Tm2 (Tropomyosin 2)
- chinmo (Chronologically inappropriate morphogenesis)
- dco (discs overgrown)
- shi (shibire)
- RhoBTB (Rho-related BTB domain containing)
- Mtl (Mig-2-like)
- RhoU (RhoU)
- CG1674 (uncharacterized protein)
- flr (flare)
- cher (cheerio)
- svr (silver)
- Rack1 (Receptor of activated protein kinase C 1)
- sals (sarcomere length short)
- DAAM (Dishevelled Associated Activator of Morphogenesis)
- hep (hemipterous)
- Nup98-96 (Nucleoporin 98-96kD)
- Nedd4 (Nedd4)
- Whamy (WHAMM and JMY related)
- Abi (Abelson interacting protein)
- Ssrp (Structure specific recognition protein)

Set: positive regulation of cytoskeleton organization (GO:0051495)
